GLRL
Caenorhabditis elegans, WormBase anatomy annotations

Set of six cells that form a thin cylindrical sheet between pharynx and ring neuropile; no chemical synapses, but gap junctions with muscle arms and RME motor neurons

Identifier: WBbt:0004784
Parent terms: is a GLR

Genes expressed here (14):
- let-2 (Collagen alpha-2(IV) chain): WBPaper00002813 | enriched, WBPaper00065841
- dig-1 (Mesocentin): WBPaper00028377 | enriched, WBPaper00061340; WBPaper00065841
- nep-2 (Neprilysin-2): WBPaper00037677 | enriched, WBPaper00065841
- fbl-1 (Fibulin-1): WBPaper00026765 | enriched, WBPaper00065841
- emb-9 (Collagen alpha-1(IV) chain): WBPaper00002813 | enriched, WBPaper00065841
- rrc-1 (GTPase-activating protein rrc-1): WBPaper00029289 | enriched, WBPaper00065841
- gly-18 (GLYcosylation related): WBPaper00005030 | enriched, WBPaper00061340; WBPaper00065841
- snf-11 (Transporter): WBPaper00050266 | enriched, WBPaper00065841
- inx-22 (Innexin): WBPaper00034741
- mig-6 (Papilin): WBPaper00033006 | enriched, WBPaper00061340; WBPaper00065841
- ncam-1 (NCAM (neural cell adhesion molecule) homolog): WBPaper00033047
- lgc-55 (Ligand-Gated ion Channel): WBPaper00034683 | enriched, WBPaper00065841
- unc-46 (Lysosome-associated membrane glycoprotein 5): WBPaper00050266
- egl-6 (G-protein coupled receptors family 1 profile domain-containing protein): WBPaper00032201 | enriched, WBPaper00065841

Genes expressed here: enriched, WBPaper00061340 (259):
abts-1, acl-12, acs-12, adh-1, adm-2, air-1, air-2, aqp-2, atf-6, attf-4, best-19, C01A2.1, C03A3.1, C05D12.7, C05D9.3, C08B11.9, C09G4.4, C26B2.8, C27A7.5, C36A4.10, C36A4.11, C40A11.4, C40A11.6, C44B12.9, C44C10.7,
C46F2.1, C50F2.7, C50F4.6, C53D5.1, C55A1.6, C55B6.7, C56G2.5, cav-1, ccg-1, cdl-1, ced-8, cgef-1, chdp-1, ckb-2, cogc-8, cope-1, cpd-2, cpf-1, cpi-2, crh-2, cyd-1, cye-1, D1022.4, D2045.7, del-4,
dhhc-1, div-1, dnbp-1, dve-1, E02H4.4, efl-3, egal-1, egl-18, egl-44, elt-6, epc-1, epic-1, erh-2, eva-1, exc-9, F11D5.5, F13E9.11, F17C11.4, F19B10.1, F19B10.10, F26A1.7, F26B1.1, F28F9.2, F30F8.10, F31D5.6,
F35B3.7, F36D4.5, F39B2.3, F40H3.3, F47B8.2, F52D2.7, F54E7.9, F56A8.5, F58F12.3, fan-1, fbxa-41, fbxb-15, fbxb-16, fbxb-88, fbxc-51, fbxl-2, fkh-7, flp-25, fubl-1, gcna-1, gcy-22, glb-32, gldi-4, gly-20, H01G02.3,
hda-2, hil-2, hil-3, hil-5, hil-7, hinf-1, his-24, hlh-2, hmg-1.2, hnd-1, hrpa-1, hst-3.1, htz-1, hyl-2, ify-1, inos-1, ins-18, inx-3, irld-34, K02D3.1, K04H4.5, K05C4.3, K06B9.6, kbp-2, klp-19,
knl-1, knl-2, lam-1, lam-3, let-607, lgc-11, lgc-13, lgc-25, lido-10, lido-11, lido-12, lido-6, lido-8, lido-9, M02B1.3, M03D4.4, M03E7.1, M03E7.2, M106.8, M176.5, madf-8, magi-1, maph-1.3, marc-4, mcp-1,
mdt-30, mig-10, mix-1, miz-1, ncl-1, ndc-80, nep-21, nex-2, nid-1, nssp-35, nssp-57, nssp-84, nte-2, nxt-1, orai-1, pacs-1, phf-10, pif-1, plr-1, pnk-1, pold-2, polk-1, pqn-75, ptp-3, ptrn-1,
R03E9.2, R13D11.4, ras-1, rba-1, rfc-1, rfc-3, rsa-2, sac-2, sas-5, sax-7, sbp-1, set-1, set-30, sfrp-1, sld-2, smp-2, sms-1, sodh-2, spd-2, spig-12, sqv-5, srgp-1, srh-113, srh-271, srx-76,
str-94, swsn-7, syd-9, T02G6.4, T05H10.4, T07F12.4, T09B4.5, T10B11.8, T10E9.1, T10E9.2, T22B7.7, T25G12.11, T26C12.3, T27A1.2, T28B8.1, tag-275, tbck-1, tbx-2, tbx-7, tgn-38, tmed-13, tol-1, trx-4, tth-1, ttr-21,
ttyh-1, uev-1, ugt-24, VC27A7L.1, W03G11.2, W04A8.1, W04H10.1, W04H10.2, W04H10.5, W09H1.4, xbp-1, Y116A8C.3, Y41D4A.4, Y42H9B.3, Y45G5AM.7, Y46G5A.8, Y54F10BM.12, Y54G9A.9, Y54H5A.2, Y66D12A.13, Y69A2AR.28, Y73F4A.1, Y73F4A.2, Y75B8A.18, Y7A5A.8,
ZC449.4, ZC449.5, ZC8.6, zen-4, zig-10, zig-8, ZK177.11, ZK380.5, zyg-1

Genes expressed here: enriched, WBPaper00061340; WBPaper00065841 (38):
Y73F8A.26, fkh-2, C44B12.3, W02B3.4, F41G4.8, fox-1, tag-272, T14B4.9, zag-1, smp-1, hot-5, srr-3, sup-12, tor-1, F32E10.8, let-381, C05G5.5, C56C10.9, fkb-5, F40A3.4, mnp-1, F28H7.2, pll-1, F13D12.10, unc-30,
kal-1, F30F8.9, idpa-2, rhgf-1, dep-1, plc-1, eat-20, Y59C2A.1, flp-10, rig-6, calu-1, gei-18, C17H12.5

Genes expressed here: enriched, WBPaper00065841 (340):
avr-14 sol-2 K07D4.5 W02H3.3 glt-1 nlr-1 efn-2 hot-6 nnt-1 Y6E2A.4 F08G5.19 sma-1 C04H4.4 ost-1 Y97E10AR.2 srbc-62 T05E11.9 nob-1 flp-18 crb-1 itm-2 tba-8 W07A12.8 gon-1 T27E4.1
AH9.6 srh-86 F33A8.7 F57C9.6 oig-5 dec-7 npr-3 F10E9.10 gogo-1 egl-23 oct-2 F16A11.5 C50D2.6 pqn-35 inx-19 nlp-1 glb-33 acs-24 flp-9 syg-2 F40G12.6 dmsr-2 add-1 igcm-2 asic-1
W05E10.5 mab-9 inx-10 shw-1 sfxn-5 Y6E2A.5 Y76B12C.9 F34D10.4 gldi-9 stg-2 nlp-15 lim-7 C48B6.9 ZC317.2 nlp-8 R107.2 ncs-6 lgc-50 egl-2 flp-7 sul-3 sre-6 F35H12.1 twk-9 dpy-7
rga-5 T24D5.2 rif-1.2 gbb-2 mig-17 rnp-9 acc-2 ZK593.9 npr-25 lst-5 fmi-1 nssp-79 gbb-1 fut-1 Y77E11A.16 linc-94 irld-13 F49F1.14 flp-22 deg-3 ctbp-1 clc-9 cle-1 dyc-1 M7.12
lgc-4 Y105E8B.9 hrg-11.4 txt-14 rpy-1 glb-20 sel-7 pals-16 ckr-2 K01A2.3 glb-16 R06A10.4 tmc-1 klp-4 T20F7.5 B0198.3 bus-6 gpx-8 nhr-95 best-22 deg-1 nssp-86 F29B9.5 acy-4 twk-10
C13E3.1 lgc-49 sem-4 pdf-1 F58H1.7 ttr-1 Y67H2A.9 kin-32 C18E9.5 acr-5 K08C7.1 nlp-71 ZK470.1 K07C11.8 asm-1 glb-4 F18C5.10 twk-49 npr-30 R02E12.4 ral-1 acr-7 cha-1 npr-13 F32B5.7
T09E11.6 twk-40 acc-4 C01G5.25 acr-14 F35D2.3 K07C11.7 madf-5 F45H10.2 Y116F11B.10 kvs-5 lron-5 arrd-6 C01G6.9 Y6B3B.7 H09G03.1 vab-1 acer-1 shk-1 dop-1 mod-1 H03G16.3 Y37E11AL.1 F08G5.3 C47E8.3
acr-20 acc-3 C25H3.20 W05B10.4 lgc-18 hpo-30 nlp-35 efn-4 nssp-18 mom-1 ythc-2 Y61A9LA.7 sqt-3 ocr-1 ceh-14 F10G2.1 fbxa-46 adt-3 T10B10.8 frpr-4 frpr-17 gar-3 Y57G11C.29 C34B2.11 qui-1
twk-16 del-1 npr-28 Y22D7AR.12 npr-19 hbl-1 M03C11.1 dhs-17 nlp-12 glr-2 sad-1 C17H11.1 T10H10.2 C48E7.6 pdfr-1 inx-18 tkr-1 T05C12.11 F33G12.6 T25D10.4 C34B4.3 tor-2 glb-23 pef-1 neto-1
daf-12 hot-1 hlh-1 daf-37 Y50D4B.1 ceh-9 gldi-7 M117.4 pals-30 glb-19 ZC581.3 npr-22 nhr-270 F18E9.1 exp-2 rab-37 valv-1 T05C12.1 ser-1 twk-12 zmp-4 R02E12.12 dop-3 Y34B4A.10 Y54G2A.16
Y54G11A.1 Y41G9A.6 F19H6.5 des-2 linc-104 nssp-64 epg-2 lbp-1 col-153 taf-7.1 unc-3 unc-58 R03D7.15 lgc-38 srv-30 ndua-7 Y65A5A.1 srt-49 lgc-58 T19D2.3 T01A4.9 prdh-1 gly-12 rfs-1 dbd-12
glb-6 frm-8 nlp-68 lon-2 R10E11.5 egl-36 nmur-1 tig-2 Y116F11B.7 Y82E9BL.9 dop-2 ptrg-1 R05G9.5 mps-2 lin-18 F57B7.2 srh-171 twk-29 F35F10.14 ser-4 T28A11.3 atic-1 T19E7.6 C10A4.3 Y44A6D.3
flp-27 C14H10.2 Y18H1A.18 C47E12.12 F49B2.6 srsy-2 EGAP1.5 F35F10.13 F59B8.1 lron-9 clec-180 gpc-1 T05C1.2 hst-3.2 F22F4.4 C55A6.6 B0563.7 C17B7.8 glb-3 lron-3 F31B12.3 nssp-2 F11C7.6 sphr-1 fbxa-6
T19C3.3 dbt-1 mpz-1 Y40B10A.9 glam-2 lpr-3 C09E7.10 lect-2 nlp-51 tag-68 ptb-1 gar-2 cla-1 sfxn-1.5 K01A2.4
